MP:0003232 abnormal forebrain development
Mus musculus, Enrichr library MGI Mammalian Phenotype 2017

Set type: genes associated with a phenotype

Genes (70):
Mycn, Rad9b, F3, Ttl, Trp73, Casp9, Med1, Gbx2, Cecr2, Six3, Apaf1, Bcor, Pik3c2a, Slc40a1, Vax1, Ctnnb1, Npm1, Ago2, Fzd9, Dlc1, Get1, Crybg1, Ovol2, Foxc1, Zic5,
Mks1, Tbx4, Tmem67, Id4, Enpp2, Tmem100, Cdk5r1, Sufu, Cdk5rap2, Numb, Nr6a1, Hesx1, Dlg3, Vangl2, Scrib, Ndst1, Fgfrl1, Col2a1, Ssbp3, Elp1, Ptpn12, Smad2, Nobox, Egr1, Pax6,
Tcof1, Kdm6a, Fadd, Vegfa, Eprs1, Adam10, Opa1, Wdfy3, Ctbp2, Hhex, Lrp2, Fgfr1, Itpr1, Zic2, Otx2, Gsx2, Rybp, Arx, Lrp6, Tgif1
